Organism: Saccharomyces cerevisiae S288C
Source: Gene Ontology annotations
Aspect: biological process
Evidence codes: IMP mutant phenotype

Genes annotated directly (3):
- NPR1 (serine/threonine protein kinase NPR1): involved in, IMP PMID:23363605
- SCH9 (serine/threonine protein kinase SCH9): involved in, IMP PMID:24196832
- TOR1 (phosphatidylinositol kinase-related protein kinase TOR1): involved in, IMP PMID:23363605

Further genes annotated to more specific terms (8):
CBF1 LDB16 ORM1 ORM2 SEI1 SWE1 TSC3 YPK1

GO term: regulation of sphingolipid biosynthetic process
Any process that modulates the rate, frequency or extent of sphingolipid biosynthesis. Sphingolipid biosynthesis is the chemical reactions and pathways resulting in the formation of sphingolipids, any of a class of lipids containing the long-chain amine diol sphingosine or a closely related base (a sphingoid).
Identifier: GO:0090153
Parent terms: is a regulation of macromolecule biosynthetic process; is a regulation of cellular component biogenesis; is a regulation of lipid biosynthetic process
Regulates: regulates sphingolipid biosynthetic process
Child terms with annotated genes: positive regulation of sphingolipid biosynthetic process (2); negative regulation of sphingolipid biosynthetic process (6); regulation of ceramide biosynthetic process (1)
